Organism: Homo sapiens
Source: DisGeNET, curated associations
Class: Congenital Abnormality

Associated genes (41):
- HOXA2 (homeobox A2): score 0.45; ORPHANET; 1 papers
- FGFR2 (fibroblast growth factor receptor 2): score 0.41; GENOMICS_ENGLAND; 1 papers
- EFTUD2 (elongation factor Tu GTP binding domain containing 2): score 0.41; GENOMICS_ENGLAND; 1 papers
- CDC6 (cell division cycle 6): score 0.40; GENOMICS_ENGLAND; 1 papers
- DHODH (dihydroorotate dehydrogenase (quinone)): score 0.40; GENOMICS_ENGLAND; 1 papers
- EYA1 (EYA transcriptional coactivator and phosphatase 1): score 0.40; GENOMICS_ENGLAND; 1 papers
- FGFR3 (fibroblast growth factor receptor 3): score 0.40; GENOMICS_ENGLAND; 1 papers
- ORC1 (origin recognition complex subunit 1): score 0.40; GENOMICS_ENGLAND; 1 papers
- ORC4 (origin recognition complex subunit 4): score 0.40; GENOMICS_ENGLAND; 1 papers
- SALL1 (spalt like transcription factor 1): score 0.40; GENOMICS_ENGLAND; 1 papers
- SIX1 (SIX homeobox 1): score 0.40; GENOMICS_ENGLAND; 1 papers
- TCOF1 (treacle ribosome biogenesis factor 1): score 0.40; GENOMICS_ENGLAND; 1 papers
- TFAP2A (transcription factor AP-2 alpha): score 0.40; GENOMICS_ENGLAND; 1 papers
- POLR1C (RNA polymerase I and III subunit C): score 0.40; GENOMICS_ENGLAND; 1 papers
- SF3B4 (splicing factor 3b subunit 4): score 0.40; GENOMICS_ENGLAND; 1 papers
- ORC6 (origin recognition complex subunit 6): score 0.40; GENOMICS_ENGLAND; 1 papers
- POLR1D (RNA polymerase I and III subunit D): score 0.40; GENOMICS_ENGLAND; 1 papers
- CHD7 (chromodomain helicase DNA binding protein 7): score 0.40; GENOMICS_ENGLAND; 1 papers
- CDT1 (chromatin licensing and DNA replication factor 1): score 0.40; GENOMICS_ENGLAND; 1 papers
- HMX1 (H6 family homeobox 1): score 0.32; GENOMICS_ENGLAND; 1 papers
- BMP5 (bone morphogenetic protein 5): score 0.31; GENOMICS_ENGLAND; 0 papers
- EVC (EvC ciliary complex subunit 1): score 0.31; GENOMICS_ENGLAND; 0 papers
- GSC (goosecoid homeobox): score 0.31; GENOMICS_ENGLAND; 1 papers
- NKX3-2 (NK3 homeobox 2): score 0.30; GENOMICS_ENGLAND; 1 papers
- EDNRA (endothelin receptor type A): score 0.30; GENOMICS_ENGLAND; 1 papers
- FGF10 (fibroblast growth factor 10): score 0.30; GENOMICS_ENGLAND; 1 papers
- GNAI3 (G protein subunit alpha i3): score 0.30; GENOMICS_ENGLAND; 1 papers
- OTX2 (orthodenticle homeobox 2): score 0.30; GENOMICS_ENGLAND; 1 papers
- PLCB4 (phospholipase C beta 4): score 0.30; GENOMICS_ENGLAND; 1 papers
- KDM6A (lysine demethylase 6A): score 0.30; GENOMICS_ENGLAND; 0 papers
- KMT2D (lysine methyltransferase 2D): score 0.30; GENOMICS_ENGLAND; 1 papers
- EIF4A3 (eukaryotic translation initiation factor 4A3): score 0.30; GENOMICS_ENGLAND; 1 papers
- WIF1 (Wnt inhibitory factor 1): score 0.30; GENOMICS_ENGLAND; 0 papers
- GRIP1 (glutamate receptor interacting protein 1): score 0.30; GENOMICS_ENGLAND; 1 papers
- LEMD3 (LEM domain containing 3): score 0.30; GENOMICS_ENGLAND; 1 papers
- TWSG1 (twisted gastrulation BMP signaling modulator 1): score 0.30; GENOMICS_ENGLAND; 1 papers
- FRAS1 (Fraser extracellular matrix complex subunit 1): score 0.30; GENOMICS_ENGLAND; 1 papers
- SIX5 (SIX homeobox 5): score 0.30; GENOMICS_ENGLAND; 1 papers
- FREM2 (FRAS1 related extracellular matrix 2): score 0.30; GENOMICS_ENGLAND; 1 papers
- FOXI3 (forkhead box I3): score 0.30; GENOMICS_ENGLAND; 0 papers
- GDF6 (growth differentiation factor 6): score 0.30; GENOMICS_ENGLAND; 0 papers

Disease: Congenital small ears
UMLS: C0152423
